Organism: Caenorhabditis elegans
Source: Alliance of Genome Resources curated wild-type expression

Genes expressed here (70):
- ace-3 (Carboxylic ester hydrolase): (Nematoda Life Stage, in situ reporter) PMID:26705699
- ace-4 (Carboxylic ester hydrolase): (Nematoda Life Stage, in situ reporter) PMID:26705699
- arrd-4 (Arrestin C-terminal-like domain-containing protein): (Nematoda Life Stage, in situ reporter) PMID:33378642
- asic-2 (Degenerin-like protein asic-2): (Nematoda Life Stage, in situ reporter) PMID:29301909
- ccpp-1 (Cytosolic carboxypeptidase 1): (Nematoda Life Stage, in situ reporter) PMID:21982591
- ceh-100 (Homeobox domain-containing protein): (L4 larva Ce, expression assay) PMID:32814896
- ceh-21 (Homeobox protein ceh-21): (L4 larva Ce, in situ reporter) PMID:32814896
- ceh-30 (Homeobox protein ceh-30): (L4 larva Ce, in situ reporter) PMID:32814896
- ceh-38 (Homeobox protein ceh-38;One cut domain family member): (L4 larva Ce, in situ reporter) PMID:32814896
- ceh-39 (Homeobox protein ceh-39): (L4 larva Ce, in situ reporter) PMID:32814896
- ceh-41 (Homeobox domain-containing protein): (L4 larva Ce, in situ reporter) PMID:32814896
- ceh-44 (Homeobox protein cut-like ceh-44): (L4 larva Ce, expression assay) PMID:32814896
- ceh-48 (One cut domain family member): (L4 larva Ce, in situ reporter) PMID:32814896
- ceh-58 (Homeobox domain-containing protein): (L4 larva Ce, expression assay) PMID:32814896
- ceh-74 (Homeobox domain-containing protein): (L4 larva Ce, in situ reporter) PMID:32814896
- ceh-82 (Homeobox domain-containing protein): (L4 larva Ce, in situ reporter) PMID:32814896
- ceh-88 (Homeobox domain-containing protein): (L4 larva Ce, in situ reporter) PMID:32814896
- cfi-1 (AT-rich interactive domain-containing protein cfi-1): (Nematoda Life Stage, immunohistochemistry) PMID:11959845
- cha-1 (Choline O-acetyltransferase): (Nematoda Life Stage, in situ reporter) PMID:24353061
- che-2 (WD_REPEATS_REGION domain-containing protein): (Nematoda Life Stage, in situ reporter) PMID:10518500
- cho-1 (High-affinity choline transporter 1): (Nematoda Life Stage, in situ reporter) PMID:24353061; (Nematoda Life Stage, in situ reporter) PMID:26705699
- cil-7 (CILiary localization): (Nematoda Life Stage, in situ reporter) PMID:26041936
- clhm-1 (Calcium homeostasis modulator protein): (Nematoda Life Stage, in situ reporter) PMID:23884934
- daf-1 (Cell surface receptor daf-1): (Nematoda Life Stage, in situ reporter) PMID:10887089
- daf-19 (RFX-like transcription factor daf-19): (Nematoda Life Stage, in situ reporter) PMID:20923979
- daf-25 (Dauer abnormal formation protein 25): (Nematoda Life Stage, in situ reporter) PMID:21124868
- daf-37 (G-protein coupled receptor daf-37): (Nematoda Life Stage, in situ reporter) PMID:22665789
- daf-38 (G-protein coupled receptor daf-38): (Nematoda Life Stage, in situ reporter) PMID:22665789
- ddn-1 (Protein containing ALS2cr12 (ALS2CR12) signature): (Nematoda Life Stage, in situ reporter) PMID:29301909
- des-2 (Acetylcholine receptor DES-2-like protein;Acetylcholine receptor subunit alpha-type des-2): (Nematoda Life Stage, in situ reporter) PMID:9860996
- dma-1 (LRRCT domain-containing protein): (dauer larva Ce, in situ reporter) PMID:32997655
- dop-3 (Dopamine receptor 3): (Nematoda Life Stage, in situ reporter) PMID:33378642
- dop-6 (G-protein coupled receptors family 1 profile domain-containing protein): (Nematoda Life Stage, in situ reporter) PMID:33378642; (Nematoda Life Stage, in situ reporter) PMID:27984591
- dyf-3 (Clusterin-associated protein 1 homolog): (Nematoda Life Stage, in situ reporter) PMID:15713455
- egl-2 (Potassium voltage-gated channel protein eag): (Nematoda Life Stage, in situ reporter) PMID:10559392
- enpp-1 (Ectonucleotide pyrophosphatase/phosphodiesterase C27A7.1;NUC domain-containing protein): (Nematoda Life Stage, in situ reporter) PMID:35334227
- exc-7 (RRM domain-containing protein): (newly molted young adult hermaphrodite Ce, expression assay) PMID:32550450
- flp-32 (FMRF-Like Peptide): (Nematoda Life Stage, in situ reporter) PMID:33378642
- gcy-19 (Guanylate cyclase): (Nematoda Life Stage, in situ reporter) PMID:16547101
- klp-6 (Kinesin-like protein): (Nematoda Life Stage, in situ reporter) PMID:15753033; (Nematoda Life Stage, in situ reporter) PMID:33378642
- lag-2 (Protein lag-2): (Nematoda Life Stage, in situ reporter) PMID:18599512
- lgc-38 (Gamma-aminobutyric acid receptor subunit beta): (Nematoda Life Stage, in situ reporter) PMID:27740909
- lgc-53 (Neur_chan_memb domain-containing protein): (Nematoda Life Stage, in situ reporter) PMID:27984591
- lin-41 (Protein lin-41): (Nematoda Life Stage, expression assay) PMID:35622497
- lys-1 (Lysozyme-like protein 1): (Nematoda Life Stage, in situ reporter) PMID:12176330
- mapk-15 (Mitogen-activated protein kinase 15): (Nematoda Life Stage, in situ reporter) PMID:29301909; (Nematoda Life Stage, in situ reporter) PMID:28745435
- ncr-1 (NPC intracellular cholesterol transporter 1 homolog 1): (Nematoda Life Stage, in situ reporter) PMID:15509773
- nphp-2 (ANK_REP_REGION domain-containing protein): (Nematoda Life Stage, in situ reporter) PMID:22393243
- npr-10 (G-protein coupled receptors family 1 profile domain-containing protein): (Nematoda Life Stage, in situ reporter) PMID:34465863
- npr-5 (G-protein coupled receptors family 1 profile domain-containing protein): (Nematoda Life Stage, in situ reporter) PMID:19356718
- osm-3 (Osmotic avoidance abnormal protein 3): (Nematoda Life Stage, in situ reporter) PMID:7714894
- osm-6 (Intraflagellar transport protein 52 C-terminal domain-containing protein): (Nematoda Life Stage, in situ reporter) PMID:9475731
- osm-9 (Ion transport domain-containing protein): (Nematoda Life Stage, in situ reporter) PMID:9334401
- pnc-1 (nicotinamidase): (Nematoda Life Stage, in situ reporter) PMID:24753121
- rab-28 (Ras-related protein Rab-28): (Nematoda Life Stage, in situ reporter) PMID:32101165
- sox-2 (HMG box domain-containing protein;Transcription factor sox-2): (Nematoda Life Stage, in situ reporter) PMID:26341465; (Nematoda Life Stage, RNA in situ) PMID:26153233
- spg-20 (Inheritance of peroxisomes protein 1): (Nematoda Life Stage, in situ reporter) PMID:29301909
- srab-12 (Serpentine Receptor, class AB (class A-like)): (Nematoda Life Stage, in situ reporter) PMID:15618405
- srg-5 (Serpentine receptor class gamma-5): (Nematoda Life Stage, in situ reporter) PMID:29293491
- srh-71 (Serpentine Receptor, class H): (Nematoda Life Stage, in situ reporter) PMID:29293491
- srr-7 (Gustatory receptor): (Nematoda Life Stage, in situ reporter) PMID:29293491
- tba-6 (Tubulin alpha chain): (Nematoda Life Stage, in situ reporter) PMID:20421600
- tcl-2 (T-cell defective protein 2): (Nematoda Life Stage, in situ reporter) PMID:12679102
- top-1 (DNA topoisomerase 1): (Nematoda Life Stage, in situ reporter) PMID:22452997
- ttll-11 (Tubulin polyglutamylase ttll-11): (Nematoda Life Stage, in situ reporter) PMID:29129530
- unc-17 (Vesicular acetylcholine transporter unc-17): (Nematoda Life Stage, in situ reporter) PMID:24353061; (Nematoda Life Stage, in situ reporter) PMID:26705699; 1 more
- unc-39 (Homeobox protein unc-39): (Nematoda Life Stage, in situ reporter) PMID:33378642
- unc-5 (Netrin receptor unc-5): (Nematoda Life Stage, in situ reporter) PMID:10631179
- unc-86 (Transcription factor unc-86): (Nematoda Life Stage, in situ reporter) PMID:33378642; (Nematoda Life Stage, immunohistochemistry) PMID:2257628; 1 more
- unc-9 (Innexin;Innexin unc-9): (Nematoda Life Stage, in situ reporter) PMID:19621339

Structure: IL2DR
Inner labial neuron
Identifier: WBbt:0004543
Parent terms: is a IL2 neuron; is a head neuron; part of IL sensillum dorsal right; part of anterior ganglion (post)
